Cell type: Mesenchymal stem cell, Foreskin
Species: Homo sapiens
Database: CellMarker 2.0
Cell Ontology: CL:0000134
Papers: [Comparative characteristics of new mesenchymal stem cell lines derived from human embryonic stem cells, bone marrow and foreskin]. Tsitologiia 2012 (PMID 22567895)
Tissue: Foreskin
Condition: normal

Marker genes (7):
- CD34 (CD34 molecule): experiment (PMID 22567895)
- CD44 (CD44 molecule (IN blood group)): experiment (PMID 22567895)
- ENG (endoglin): experiment (PMID 22567895)
- HLA-ABC: experiment (PMID 22567895)
- HLA-DR: experiment (PMID 22567895)
- NT5E (5'-nucleotidase ecto): reported as CD73; experiment (PMID 22567895)
- THY1 (Thy-1 cell surface antigen): reported as CD90; experiment (PMID 22567895)
